Organism: Caenorhabditis elegans
Source: Alliance of Genome Resources curated wild-type expression

Genes expressed here (38):
- arl-13 (ADP-ribosylation factor-like protein 13B): (Nematoda Life Stage, in situ reporter) PMID:15916950
- bbs-1 (BBSome complex member BBS1): (Nematoda Life Stage, in situ reporter) PMID:14520415
- bbs-2 (BBSome complex member bbs-2): (Nematoda Life Stage, in situ reporter) PMID:14520415
- bbs-8 (Tetratricopeptide repeat protein 8): (Nematoda Life Stage, in situ reporter) PMID:14520415
- dyf-1 (Tetratricopeptide repeat protein 30 homolog): (Nematoda Life Stage, in situ reporter) PMID:15916950
- dyf-11 (TRAF3-interacting protein 1): (Nematoda Life Stage, in situ reporter) PMID:18245347
- dyf-13 (Intraflagellar transport protein 56 homolog): (Nematoda Life Stage, in situ reporter) PMID:15916950
- dyf-18 (Protein kinase domain-containing protein): (Nematoda Life Stage, in situ reporter) PMID:15916950
- dyf-5 (Serine/threonine-protein kinase dyf-5): (Nematoda Life Stage, in situ reporter) PMID:17420466
- dylt-2 (Tctex1 domain-containing protein 2): (Nematoda Life Stage, in situ reporter) PMID:15916950
- F47G4.5 (Katanin_con80 domain-containing protein): (Nematoda Life Stage, in situ reporter) PMID:26714646
- hyls-1 (Centriolar and ciliogenesis-associated protein hyls-1;Hydrolethalus syndrome protein 1 homolog): (Nematoda Life Stage, immunohistochemistry) PMID:19656802
- ifta-1 (Anaphase-promoting complex subunit 4-like WD40 domain-containing protein): (Nematoda Life Stage, in situ reporter) PMID:15916950
- igcm-1 (B-cell receptor CD22-like): (Nematoda Life Stage, in situ reporter) PMID:19341471
- ins-11 (B-chain-like peptide): (Nematoda Life Stage, in situ reporter) PMID:29405821; (Nematoda Life Stage, in situ reporter) PMID:11274053
- ins-2 (putative insulin-like peptide beta-type 2): (Nematoda Life Stage, in situ reporter) PMID:11274053
- ins-22 (putative insulin-like peptide alpha-type 2): (Nematoda Life Stage, in situ reporter) PMID:11274053
- ins-23 (putative insulin-like peptide alpha-type 3): (Nematoda Life Stage, in situ reporter) PMID:11274053
- ins-3 (putative insulin-like peptide beta-type 3): (Nematoda Life Stage, in situ reporter) PMID:11274053
- ins-4 (putative insulin-like peptide beta-type 1): (Nematoda Life Stage, in situ reporter) PMID:11274053
- ins-5 (Putative insulin-like peptide beta-type 6): (Nematoda Life Stage, in situ reporter) PMID:11274053
- ins-6 (putative insulin-like peptide beta-type 5): (Nematoda Life Stage, in situ reporter) PMID:11274053
- ins-7 (Insulin-like peptide 7;putative insulin-like peptide beta-type 4): (Nematoda Life Stage, in situ reporter) PMID:11274053
- ins-8 (INSulin related): (Nematoda Life Stage, in situ reporter) PMID:11274053
- kal-1 (WAP-type 'four-disulfide core): (Nematoda Life Stage, in situ reporter) PMID:11493519
- mks-3 (Meckelin): (Nematoda Life Stage, in situ reporter) PMID:21740898
- mks-6 (C2 domain-containing protein): (Nematoda Life Stage, in situ reporter) PMID:15916950
- mksr-2 (B9 domain-containing protein 2): (Nematoda Life Stage, in situ reporter) PMID:15916950
- nphp-1 (Nephrocystin-1-like protein): (Nematoda Life Stage, in situ reporter) PMID:15659564
- nphp-2 (ANK_REP_REGION domain-containing protein): (Nematoda Life Stage, in situ reporter) PMID:15916950
- nphp-4 (uncharacterized protein): (Nematoda Life Stage, in situ reporter) PMID:15659564
- nssp-59 (Protein quiver): (Nematoda Life Stage, in situ reporter) PMID:21740898
- nubp-1 (Cytosolic Fe-S cluster assembly factor NUBP1 homolog): (Nematoda Life Stage, in situ reporter) PMID:23807208
- osm-12 (BBSome complex member bbs-7): (Nematoda Life Stage, in situ reporter) PMID:14520415
- pkc-2 (Protein kinase C;Protein kinase C-like 2): (Nematoda Life Stage, northern) PMID:9045693
- snf-3 (Sodium- and chloride-dependent betaine transporter): (Nematoda Life Stage, in situ reporter) PMID:24212673
- tmem-17 (transmembrane 17 domain-containing protein): (Nematoda Life Stage, in situ reporter) PMID:21740898
- tmem-231 (Transmembrane protein 231): (Nematoda Life Stage, in situ reporter) PMID:21740898

Further genes annotated to more specific terms (96):
- lgc-41 (Ligand-Gated ion Channel)
- ceh-41 (Homeobox domain-containing protein)
- ceh-18 (Homeobox protein ceh-18;POU domain protein)
- efhc-1 (DM10 domain-containing protein)
- ocr-2 (Ion transport domain-containing protein)
- ceh-30 (Homeobox protein ceh-30)
- arl-6 (ADP-ribosylation factor-like protein 6)
- vab-3 (Paired box protein 6 homolog)
- efn-2 (Ephrin RBD domain-containing protein)
- ceh-32 (Homeobox protein ceh-32)
- idpp-1 (SXP/RAL-2 family protein Ani s 5-like cation-binding domain-containing protein)
- ocr-4 (Ion transport domain-containing protein)
- acr-5 (Acetylcholine receptor subunit alpha-type acr-5)
- srg-5 (Serpentine receptor class gamma-5)
- goa-1 (Guanine nucleotide-binding protein G(o) subunit alpha)
- nsy-7 (Transcription factor nsy-7)
- sax-3 (Protein sax-3)
- ttll-11 (Tubulin polyglutamylase ttll-11)
- tbb-4 (Tubulin beta-4 chain)
- myrf-1 (Myelin regulatory factor homolog 1, N-terminal)
- npr-2 (G-protein coupled receptors family 1 profile domain-containing protein)
- npr-1 (Neuropeptide receptor npr-1)
- sox-3 (Transcription factor sox-3)
- arrd-4 (Arrestin C-terminal-like domain-containing protein)
- atat-2 (Alpha-tubulin N-acetyltransferase 2)
- osm-5 (Intraflagellar transport protein 88 homolog)
- sra-35 (Serpentine Receptor, class T)
- coel-1 (Tubulin-specific chaperone cofactor E-like protein)
- grd-8 (Ground-like domain-containing protein)
- atg-18 (Autophagy-related protein 18)
- unc-9 (Innexin;Innexin unc-9)
- unc-103 (Cyclic nucleotide-binding domain-containing protein;Potassium voltage-gated channel unc-103)
- ceh-89 (Homeodomain-only protein)
- dyla-1 (DYnein Light chain, Axonemal p28 type)
- exc-7 (RRM domain-containing protein)
- egl-43 (Zinc finger protein egl-43)
- che-2 (WD_REPEATS_REGION domain-containing protein)
- trp-4 (Ion transport domain-containing protein)
- ceh-48 (One cut domain family member)
- alr-1 (Homeobox ARX homolog alr-1)
- let-756 (Protein let-756)
- zfh-2 (Zinc Finger and Homeobox;Zinc finger homeobox protein 4;Zinc finger protein)
- dhc-3 (Dynein Heavy Chain)
- mapk-15 (Mitogen-activated protein kinase 15)
- hecw-1 (E3 ubiquitin-protein ligase hecw-1)
- clc-6 (Clc-like protein)
- egl-3 (Neuroendocrine convertase 2)
- unc-7 (Innexin;Innexin unc-7)
- pdfr-1 (Calcitonin receptor-like protein 1)
- ceh-82 (Homeobox domain-containing protein)
- sri-1 (Serpentine Receptor, class H)
- paqr-1 (Adiponectin receptor protein 1;Progestin and adipoQ receptor-like protein 1)
- ceh-74 (Homeobox domain-containing protein)
- daf-7 (Dauer larva development regulatory growth factor daf-7)
- srh-62 (Serpentine Receptor, class H)
- dop-6 (G-protein coupled receptors family 1 profile domain-containing protein)
- tba-9 (Tubulin alpha chain)
- dyrb-1 (Dynein light chain roadblock)
- osm-9 (Ion transport domain-containing protein)
- eat-20 (Abnormal pharyngeal pumping eat-20)
- ace-1 (Acetylcholinesterase 1)
- ceh-88 (Homeobox domain-containing protein)
- tub-1 (Tubby protein homolog 1)
- sru-12 (Serpentine Receptor, class U)
- che-13 (Intraflagellar transport protein che-13)
- flp-3 (TPLGTMRF-amide)
- C33A12.4 (TFIP11)
- ceh-100 (Homeobox domain-containing protein)
- trpa-1 (Ion transport domain-containing protein;Transient receptor potential cation channel subfamily A member 1 homolog)
- eat-4 (Major facilitator superfamily (MFS) profile domain-containing protein;putative vesicular glutamate transporter eat-4)
- acc-2 (Acetylcholine-gated chloride channel subunit acc-2)
- lim-7 (LIM/homeobox protein lim-7)
- ser-2 (G-protein coupled receptors family 1 profile domain-containing protein;Tyramine receptor Ser-2)
- casy-1 (Calsyntenin C-terminal domain-containing protein;Secreted calsyntenin-1)
- pcrg-1 (Parkin coregulated gene protein homolog)
- lgc-38 (Gamma-aminobutyric acid receptor subunit beta)
- klp-6 (Kinesin-like protein)
- odr-2 (Homolog of Odr-2 (Two);Protein quiver;Protein sleepless)
- ric-4 (Synaptosomal-associated protein)
- ceh-39 (Homeobox protein ceh-39)
- asic-2 (Degenerin-like protein asic-2)
- jbts-14 (Transmembrane protein 237 homolog)
- sru-1 (Serpentine Receptor, class U)
- madd-4 (Protein madd-4)
- ceh-44 (Homeobox protein cut-like ceh-44)
- tyra-3 (G-protein coupled receptors family 1 profile domain-containing protein)
- uig-1 (PH domain-containing protein;Protein vav)
- ceh-58 (Homeobox domain-containing protein)
- ceh-38 (Homeobox protein ceh-38;One cut domain family member)
- lin-41 (Protein lin-41)
- bbs-5 (BBSome complex member bbs-5)
- ceh-21 (Homeobox protein ceh-21)
- sox-2 (HMG box domain-containing protein;Transcription factor sox-2)
- flp-12 (FMRF-Like Peptide)
- unc-5 (Netrin receptor unc-5)
- osm-6 (Intraflagellar transport protein 52 C-terminal domain-containing protein)

Structure: outer labial neuron
neuron type, set of  six neurons in the outer labial sensillum.
Identifier: WBbt:0006801
Parent terms: is a ciliated neuron; is a mechanosensory neuron; part of outer labial sensillum
Child terms with annotated genes: OLL (72); OLQ (68)
